# GO0004645 phosphorylase activity

Organism: Mus musculus
Source: miEAA, miRWalk GO mature

microRNAs (1):
- mmu-miR-324-3p
